Gene list: TG(22:2(13Z,16Z)/22:0/22:6(4Z,7Z,10Z,13Z,16Z,19Z))
Species: Homo sapiens
Database: Harmonizome dataset HMDB Metabolites of Enzymes
Link: http://www.hmdb.ca/metabolites/HMDB54399
Set type: metabolite
Association: protein-metabolite associations by manual literature curation
Measurement: association by literature curation

Genes (34):
APOA1, APOA4, APOA5, APOB, APOC3, APOE, CD36, CEL, CES1, CETP, CPT1A, CPT1B, CPT2, DGAT1, DGAT2, LIPA, LIPC, LIPE, LIPF, LIPG, LPL, MGLL, MOGAT1, MOGAT2, MOGAT3,
MTTP, P4HB, PLB1, PNLIP, PNLIPRP1, PNLIPRP2, PNPLA3, PNPLA4, SLC27A1
